Organism: Gallus gallus
Source: Gene Ontology annotations
Aspect: biological process
Evidence codes: IEA electronic annotation

Genes annotated directly: involved in, IEA (9):
ADAM17, ADAM19, PSEN1, NCSTN, ABCG1, BACE1, PSEN2, ADAM10, PSENEN

Further genes annotated to more specific terms (3):
- APOA1 (apolipoprotein AI)
- LOC121107589 (uncharacterized LOC121107589)
- APH1B (aph-1 homolog B, gamma-secretase subunit)

GO term: amyloid precursor protein catabolic process
The chemical reactions and pathways resulting in the breakdown of amyloid precursor protein (APP), the precursor of amyloid-beta, a glycoprotein associated with Alzheimer's disease.
Identifier: GO:0042987
Synonyms: amyloid precursor protein breakdown; amyloid precursor protein catabolism; amyloid precursor protein degradation; APP catabolic process; APP catabolism
Parent terms: is a amyloid precursor protein metabolic process
Child terms with annotated genes: amyloid-beta formation (8)
